Disease: Thrombocytopenia 9
Species: Homo sapiens
Database: Rat Genome Database disease ontology annotations
Description: An autosomal dominant condition characterized by low platelet counts in the absence of significant bleeding tendency. Caused by heterozygous mutation in the THPO gene on chromosome 3q27.
Identifier: DOID:9006669
Synonyms: THC9; Thrombocytopenia, autosomal dominant 9
Parent terms: is a thrombocytopenia
Evidence codes: IAGP association of genotype and phenotype

Genes annotated directly (1):
- THPO (thrombopoietin): IAGP from OMIM; IAGP from ClinVar PMID:25741868; IAGP from ClinVar PMID:28492532
